Organism: Danio rerio
Source: Gene Ontology annotations
Aspect: molecular function
Evidence codes: IBA biological aspect of ancestor

Genes annotated directly (2):
- p2ry6: enables, IBA
- p2ry1: enables, IBA

GO term: G protein-coupled ADP receptor activity
Combining with ADP and transmitting the signal across the membrane by activating an associated G-protein; promotes the exchange of GDP for GTP on the alpha subunit of a heterotrimeric G-protein complex.
Identifier: GO:0001621
Parent terms: is a G protein-coupled purinergic nucleotide receptor activity
